Relations of Homo sapiens EIF1AD in MSigDB transcription factor motif sets, through Pathway Commons

EIF1AD has its expression controlled by ELK1; GABPA; GABPB2; MEIS1; NF1.